microRNA set: oxoglutarate:malate antiporter activity (GO:0015367)
Species: Mus musculus
Database: miEAA, GO Annotations indirect mature

microRNAs (1):
- mmu-miR-362-5p
